ISL2 (ISL LIM homeobox 2)
Homo sapiens, ChEA3 tissue library, liver

Content: genes co-expressed with the factor in samples of this tissue

Co-expressed genes (300):
TEAD4 GALR2 CYCSP6 PRPF6 PPM1G LMNB2 DHX37 RABL6 CCT7 MNX1 ALYREF EFTUD2 PRDM12 CBX2 ZNF280A SOX12 TCOF1 UHRF1 EPOP PITX1 PYCR1 GRIN2D TWNK CRLF1 QSOX2
LRP8 CYP2W1 IPO4 TMEM59L ZNF890P NUCLEOLIN MCM3 MYBBP1A NOP2 DLX4 EIF3B ARFGAP1 DPF1 CDC6 VARS1 SPINDOC NUP188 RP11-424C20.2 GDF1 CAD MYBL2 SNRNP200 FOXK2 ZMYND19 STK32C
ATAD3A PSMC3IP DHRS2 WRAP53 RCOR2 AC018463.5 HOXC9 DMRTA2 SMYD5 PRPF8 PODXL2 PRPF19 GEMIN4 AP000351.13 KLHL14 PLK1 GBX2 CCDC137 YBX1 SMIM45 NLE1 SLC25A6 ADRM1 SPHK1 TPD52L2
IMPDH1 SEPTIN9 FTSJ3 SLC16A3 PRMT5 CDK5R2 FOXM1 HOXC5 RAVER1 CIZ1 FSCN1 HNRNPM NOC2L HCN2 DLX2 STIP1 MRGBP ANKRD13B NACC1 DHX33 CCDC86 PRMT1 ZNF503 NME2 PTBP1
PKN3 KHSRP KPNB1 RPL27 TKT GPRIN1 GCN1 SNRPB SLC4A11 SAPCD2 ARHGAP39 SENP3 PTPRS RRP1B VAX2 KIF7 KB-1125A3.14 RP11-146E13.5 CHAF1A HNRNPAB FBXL16 FANCA DBF4B IRAK1 COL9A3
CERS1 XRCC6 LRRC59 TRIM28 RPTOR EHMT2 AC104057.1 EIF5A SLC7A5 PSMD3 ABCF1 NCOR2 PGAM5 LRFN4 FBXO41 CCT5 FOXL2 NPM3 CCT4 DNAAF5 RP11-241F15.7 TSR1 GPR156 DLX1 HSP90AB1
ETV4 RPL8 ASPNAT TCFL5 TLCD3A SH3GL1 CDT1 NONO RAD54L KRTAP3-1 TRAIP HOXC13 ATAD3B FAM43B LHX5 PFAS KREMEN2 POLR3A DDX27 RP11-496I2.5 C20orf204 TLX2 MAPRE1 HOXD1 CEP131
RRP9 RP11-216L13.21 USP5 MYO10 NELFB PWP2 PHF19 ENTR1 RIMS4 CDKN2A HSD17B1P1 HCFC1 PDCD11 GPHA2 CHST10 EIF4A3 FERMT1 TMEM250 FBL TAS1R1 PES1 RP11-241F15.9 CTC-281F24.5 NOB1 CTB-50L17.10
DDX54 RALY NME1 MGAT5B ANP32A BARHL1 SF3A3 KHDRBS1 DDX23 SEMA3B TSSK5P TMEM201 GTF3C2 BSG BYSL AIFM2 PUS1 DHX30 RP11-573D15.1 TOMM34 SF3A1 FNDC10 RP1-85D24.1 KRT81 RP13-395E19.2
TOR4A E2F1 TRIP13 RUVBL1 RECQL4 PLCD3 CDC25B KIF18B QRFP SRP68 JPH3 NALF2 ARSI SBK3 NUP93 SART3 RRP1 POLR1A LONP1 COL6A4P1 TLX3 AURKA TTL FIBCD1 CHRM4
RAB35 SLC6A8 DLX6 KIAA1549 FLNA WDR4 SMARCB1 TMEM89 NCR3LG1 RPSA CTD-2161E19.1 FBXL19 SRM SLC12A3 ABCB9 G6PC3 PIERCE1 PLAGL2 PRRC2A ANO7 DLX3 SLC1A5 GTF3C1 L1CAM DLL3
WDR46 GTF2IRD1 POLR2A CITED1 ETV5 PELP1 RP11-546B8.6 OTX1 CHAF1B MCM2 FAM171A2 SETD1A ADCY3 HOMER3 AVPR2 AATF NT5DC2 CDCA4 PKM SBK2 ELF4 CCAR2 NCAPD2 INCENP NELFCD
